# sno(s)RNA-containing ribonucleoprotein complex

Organism: Mus musculus
Source: Gene Ontology annotations
Aspect: cellular component
Evidence codes: IBA biological aspect of ancestor; IDA direct assay; IEA electronic annotation; ISO sequence orthology; ISS sequence or structural similarity

A ribonucleoprotein complex that contains an RNA molecule of the snoRNA family and associated proteins. Many are involved in a step of processing of rRNA molecules: cleavage, 2'-O-methylation, or pseudouridylation, but other RNA types can be targets as well. The majority fall into one of two classes, box C/D type or box H/ACA type, which are conserved across eukaryotes and archaea. Other members include the telomerase RNA and the ribonuclease MRP RNA.

Genes annotated directly (7):
- Naf1 (nuclear assembly factor 1 ribonucleoprotein): part of, IEA; ISS; IBA; ISO
- Nhp2 (NHP2 ribonucleoprotein): part of, ISS
- Nop56 (NOP56 ribonucleoprotein): part of, IEA; ISO
- Lsm6 (LSM6 homolog, U6 small nuclear RNA and mRNA degradation associated): part of, IBA
- Nop58 (NOP58 ribonucleoprotein): part of, IEA; ISO
- Mphosph10 (M-phase phosphoprotein 10 (U3 small nucleolar ribonucleoprotein)): part of, IEA
- Ins2 (insulin II): part of, IDA PMID:12488434

Further genes annotated to more specific terms (21):
Dkc1 Fbl Fbll1 Gar1 Nolc1 Nop10 Pop1 Pop4 Pop5 Pop7 Rmp24 Rmp64 Rmrp Rpp14 Rpp25 Rpp25l Rpp30 Rpp38 Rpp40 Rrp9 Snu13

Identifier: GO:0005732
Parent terms: is a ribonucleoprotein complex
Child terms with annotated genes: ribonuclease MRP complex (13); box H/ACA RNP complex (5); box C/D RNP complex (7)
